# Heart failure with reduced EF [Systolic or combined heart failure]

Organism: Homo sapiens
Source: Enrichr library PheWeb 2019
Set type: genes mapped to variants associated with a trait
Resource: http://pheweb.sph.umich.edu/

Genes (29):
- AC114783.1
- ADH7 (alcohol dehydrogenase 7 (class IV), mu or sigma polypeptide)
- BEND7 (BEN domain containing 7)
- C19orf81 (chromosome 19 open reading frame 81)
- CARD10 (caspase recruitment domain family member 10)
- DACH1 (dachshund family transcription factor 1)
- DAPL1 (death associated protein like 1)
- FMN2 (formin 2)
- FOXD3 (forkhead box D3)
- FTMT (ferritin mitochondrial)
- GRIN2A (glutamate ionotropic receptor NMDA type subunit 2A)
- HEMK2 (HemK methyltransferase 2, ETF1 glutamine and histone H4 lysine)
- HTR2C (5-hydroxytryptamine receptor 2C)
- IL3RA (interleukin 3 receptor subunit alpha)
- IRS2 (insulin receptor substrate 2)
- KCNE2 (potassium voltage-gated channel subfamily E regulatory subunit 2)
- KCNQ1 (potassium voltage-gated channel subfamily Q member 1)
- MUC5AC (mucin 5AC, oligomeric mucus/gel-forming)
- NCK2 (NCK adaptor protein 2)
- PDE4D (phosphodiesterase 4D)
- PRPF18 (pre-mRNA processing factor 18)
- PSEN1 (presenilin 1)
- RGS3 (regulator of G protein signaling 3)
- RP11-295P9.3
- SHISA6 (shisa family member 6)
- SYT3 (synaptotagmin 3)
- TANC1 (tetratricopeptide repeat, ankyrin repeat and coiled-coil containing 1)
- TEKT4 (tektin 4)
- TMPRSS15 (transmembrane serine protease 15)
